EEF1A2
Homo sapiens, Enrichr library BioPlex 2017

Set type: proteins that physically interact with the named protein or belong to its complex
Resource: http://bioplex.hms.harvard.edu/

Genes (48):
ABTB1 BTNL3 CARS1 CKS1B DBF4 DCP2 DHX57 EEF1A1 EEF1AKMT1 EEF1B2 EEF1D EEF1G FGB FLT4 FUOM GJB7 GTF2E2 GYPA HEXIM1 HOMER1 HSPB8 IL36A LRRC56 MIA2 MLLT6
NCSTN NXPH2 PBDC1 PGCKA1 PITHD1 PPIAL4G PSG1 RAB1A RPS11 SLC13A5 SLC38A7 SNRNP27 SREK1IP1 ST6GALNAC1 TBXAS1 TLE3 TMEM25 TPT1 TTLL12 USP47 VARS1 WDR53 ZNF490
